# glycerophospholipase activity

Organism: Bos taurus
Source: Gene Ontology annotations
Aspect: molecular function
Evidence codes: IBA biological aspect of ancestor; IDA direct assay; IEA electronic annotation; ISS sequence or structural similarity

Catalysis of the hydrolysis of a glycerophospholipid.

Genes annotated directly (8):
- ABHD12 (abhydrolase domain containing 12, lysophospholipase): enables, ISS
- ABHD16A (abhydrolase domain containing 16A, phospholipase): enables, IBA; IEA; ISS
- ABHD8 (abhydrolase domain containing 8): enables, IBA
- DDHD1 (DDHD domain containing 1): enables, IBA
- DDHD2 (DDHD domain containing 2): enables, IBA
- LPL (lipoprotein lipase): enables, IDA PMID:10727238
- LYPLA1 (lysophospholipase 1): enables, ISS
- PNLIPRP2 (pancreatic lipase related protein 2): enables, ISS

Genes annotated directly: enables, IEA (14):
- ABHD6 (abhydrolase domain containing 6, acylglycerol lipase)
- LIPG (lipase G, endothelial type)
- LIPH (lipase H)
- LIPI (lipase I)
- PLA2G3 (phospholipase A2 group III)
- PLA2G4A (phospholipase A2 group IVA)
- PLA2G4B (phospholipase A2, group IVB (cytosolic))
- PLA2G4D (phospholipase A2 group IVD)
- PLA2G4E (phospholipase A2 group IVE)
- PLA2G4F (phospholipase A2 group IVF)
- PLB1 (phospholipase B1)
- PLBD1 (phospholipase B domain containing 1)
- PLBD2 (phospholipase B domain containing 2)
- PNPLA8 (patatin like phospholipase domain containing 8)

Further genes annotated to more specific terms (63):
- PLA2G2C (phospholipase A2 group IIC)
- PLA2G6 (phospholipase A2 group VI)
- PLCL1 (phospholipase C like 1 (inactive))
- PLAAT1 (phospholipase A and acyltransferase 1)
- CASP6 (caspase 6)
- PLA2G16 (phospholipase A2, group XVI)
- PLCB4 (phospholipase C beta 4)
- PLCH1 (phospholipase C eta 1)
- ABHD4 (abhydrolase domain containing 4, N-acyl phospholipase B)
- GPLD1 (glycosylphosphatidylinositol specific phospholipase D1)
- LOC613966 (group 10 secretory phospholipase A2)
- PLCG2 (phospholipase C gamma 2)
- A0ABI0P1I9
- ABHD12B (abhydrolase domain containing 12B)
- PNPLA6 (patatin like phospholipase domain containing 6)
- LIPC (lipase C, hepatic type)
- PLCH2 (phospholipase C eta 2)
- CCL5 (C-C motif chemokine ligand 5)
- PLA2G2E (phospholipase A2 group IIE)
- GDPD2 (glycerophosphodiester phosphodiesterase domain containing 2)
- ENPP2 (ectonucleotide pyrophosphatase/phosphodiesterase 2)
- PLCD3 (phospholipase C delta 3)
- PLA2G12B (phospholipase A2 group XIIB)
- ABHD3 (abhydrolase domain containing 3, phospholipase)
- PNLIP (pancreatic lipase)
- LOC100297709 (patatin-like phospholipase domain containing 3)
- PLCB2 (phospholipase C beta 2)
- LOC507201 (phospholipase A2, group IIA (platelets, synovial fluid))
- NAPEPLD (N-acyl phosphatidylethanolamine phospholipase D)
- PLA2G5 (phospholipase A2 group V)
- A0A3Q1MI16
- PLA2G7 (phospholipase A2 group VII)
- PLD1 (phospholipase D1)
- PLCG1 (phospholipase C gamma 1)
- PLCE1 (phospholipase C epsilon 1)
- PROCA1 (protein interacting with cyclin A1)
- PLA2G2D4 (calcium-dependent phospholipase A2 PLA2G2D4)
- LOC521383 (phospholipase A2, group IIA (platelets, synovial fluid))
- PLCD1 (phospholipase C delta 1)
- GDE1 (glycerophosphodiester phosphodiesterase 1)
- PLCL2 (phospholipase C like 2)
- PLA2G2F (phospholipase A2 group IIF)
- PLA2G15 (phospholipase A2 group XV)
- PLA2G2D3 (calcium-dependent phospholipase A2 PLA2G2D3)
- PLD2 (phospholipase D2)
- PNPLA7 (patatin like phospholipase domain containing 7)
- SMPD1 (sphingomyelin phosphodiesterase 1)
- PLCD4 (phospholipase C delta 4)
- PNPLA2 (patatin like phospholipase domain containing 2)
- OC90 (otoconin 90)
- LOC615045 (phospholipase A2, membrane associated)
- PLCZ1 (phospholipase C zeta 1)
- GDPD3 (glycerophosphodiester phosphodiesterase domain containing 3)
- ASPG (asparaginase)
- PNPLA3 (patatin like domain 3, 1-acylglycerol-3-phosphate O-acyltransferase)
- PRDX6 (peroxiredoxin 6)
- PLD6 (phospholipase D family member 6)
- PLA1A (phospholipase A1 member A)
- G3MWX2
- PNLIPRP3 (pancreatic lipase related protein 3)
- PLA2G1B (phospholipase A2 group IB)
- PLCB1 (phospholipase C beta 1)
- LOC112443425 (group IID secretory phospholipase A2-like)

Identifier: GO:0004620
Synonyms: glycerophospholipid hydrolase activity
Parent terms: is a phospholipase activity
Child terms with annotated genes: A2-type glycerophospholipase activity (36); C-type glycerophospholipase activity (17); D-type glycerophospholipase activity (6); A1-type glycerophospholipase activity (32)
